Organism: Schizosaccharomyces pombe
Source: PomBase single-locus phenotype annotations

Genes whose perturbation gives this phenotype (2):
- iec1 (Ino80 complex subunit Iec1): iec1delta (deletion, Substance quantification) PMID:19933844
- cid13 (cytoplasmic poly(A) polymerase Cid13): cid13delta (deletion, Substance quantification) PMID:12062100

Phenotype: decreased cellular dATP level
A cell phenotype observed in the vegetative growth phase of the life cycle in which the amount of dATP measured in the cell is lower than normal.
Identifier: FYPO:0006203
Synonyms: decreased cellular dATP level during vegetative growth; reduced cellular dATP level
Parent terms: is a decreased level of substance in cell during vegetative growth
